Organism: Rattus norvegicus
Source: miEAA, GO Annotations indirect mature

microRNAs (1):
- rno-miR-290

microRNA set: sensory perception of taste (GO:0050909)
